KYSE150
Homo sapiens, Harmonizome dataset CCLE Cell Line Gene CNV Profiles

Human esophageal squamous cell carcinoma cell line; established from the poorly differentiated esophageal squamous cell carcinoma resected from upper (cervical) esophagus of a 49-year-old Japanese woman after receiving radiotherapy. (BRENDA Tissue and Enzyme Source Ontology, BTO_0002427)

Set type: cell line
Association: gene-cell line associations by copy number variation of gene across cell lines
Measurement: copy number variation by microarray

High copy number (522):
NDN, MAGEL2, KCTD3, BATF3, NENF, SNORA16B, PACC1, GARIN4, RPS6KC1, ATF3, LINC00538, PROX1, NSL1, TATDN3, SMYD2, FLVCR1-DT, FLVCR1, MIR3122, DTL, VASH2, ANGEL2, CENPF, USH2A, MIR4508, MKRN3,
GOLGA8S, SPATA45, PTPN14, PWRN2, PPP2R5A, UHRF2, IL33, TPD52L3, RANBP6, MIR4665, TUBGCP5, NIPA1, CYFIP1, LOC283683, PRSS16, MIR3143, LOC100270746, H2BC12, H2BC11, H4C9, H2AC12, H2AC11, LINC00240, WHAMMP3, NIPA2,
ESRRG, LCTL, ZWILCH, PWARSN, SNORD108, PWAR5, SNORD116-3, SNORD116-9, SNORD107, SNORD64, SNORD116-14, SNORD116-10, SNORD116-21, SNHG14, SNORD116-12, SNORD116-6, SNORD116-19, SNORD116-18, SNORD116-15, SNORD116-4, SNORD116-13, SNORD116-11, SNORD116-16, SNORD116-17, SNORD116-26,
SNORD116-23, SNORD116-28, SNORD116-22, SNORD116-25, SNORD116-27, SNORD116-20, SNORD116-29, SNORD116-1, SNORD116-24, SNORD116-2, SNORD116-7, SNORD116-5, SNORD116-8, PWAR1, GUSBP2, BEND4, ZNF391, ZNF204P, VN1R10P, POM121L2, NRSN1, RBM34, TOMM20, SNORA14B, SNURF,
ABT1, HMGN4, ZNF322, KCNK2, DCAF4L1, SLC30A9, TMEM33, BRD10, ERMP1, MLANA, SCAND3, GPX5, ZSCAN23, GPX6, GLDC, HERC2P2, ZNF184, HCG11, LOC285819, BTN1A1, BTN3A1, BTN2A2, BTN3A2, BTN2A3P, BTN2A1,
CD274, RIC1, INSL4, RLN1, PDCD1LG2, ZSCAN12, NPAP1, PWRN1, DMAC1, HFE, H2AC4, H1-2, H4C3, H1-6, H2BC4, H2AC6, H3C2, H4C2, TRIM38, H3C1, H4C1, H1-1, H3C3, H2BC3, H3C8,
H2BC10, H4C8, H4C6, H4C7, H2BC9, H3C7, H1-4, H3C6, H2BC5, H2BC8, H1-3, H2AC8, H4C4, H2BC6, H2AC7, H3C4, H4C5, H2BC7, RLN2, NKAPL, ZSCAN26, ZKSCAN4, NUDT7, TOB2P1, ZSCAN9,
PGBD1, ADAMTS18, OR11A1, OR12D2, OR12D3, OR10C1, MAS1L, OR2H1, OR5V1, OR14J1, TRIM27, LOC401242, OR2W1, ZNF311, OR2B3, LOC100129636, OR2J3, PTPRD, FAM90A1, FAM86FP, H2BC13, H3C10, LOC100131289, H2AC14, H2AC13,
H2BC14, H4C11, H2BC15, H2AC15, H4C12, GABBR1, ZFP57, HLA-F, MOG, UBD, HLA-F-AS1, IFITM4P, HLA-G, SNORD32B, LINC01015, OR2H2, LOC554223, HCG4, BTN3A3, PLGRKT, GOLGA8EP, ZKSCAN3, ZSCAN31, KAAG1, MRS2,
GMNN, C6orf62, H2AC2P, H2BC1, H2AC1, SLC17A4, SLC17A1, SLC17A2, SLC17A3, SCGN, GOLGA8IP, ZSCAN12P1, ZNF165, ZKSCAN8, ZSCAN16, OR2J2, SNORD109B, SNORD109A, KDM4C, TDP2, OR2B6, H1-5, H2AC16, H4C13, H3C11,
HERC2P7, ALDH5A1, KIAA0319, GPLD1, SNRPN, RIPOR2, VAT1L, KCNB2, ACOT13, OR2B2, H3C12, H2AC17, H2BC17, CARMIL1, CMAHP, HCRTR2, MIR664A, SNORA36B, MIR194-1, MIR215, IARS2, AURKAP1, RAB3GAP2, HLX, MTARC1,
LINC02817, NINJ2, BPNT1, SLC30A10, EPRS1, RNU5F-1, CD320, C1orf115, MARK1, SACK1B, MTARC2, CHN2, LYPLAL1, HCG9, LYPLAL1-AS1, TGFB2-AS1, GPATCH2, TGFB2, MUC21, MUC22, CES1P1, RRP15, MUCL3, TRIM40, TRIM31,
TRIM10, TRIM15, TRIM26, HLA-L, RNF39, PPP1R11, POLR1H, HLA-J, POLR1HASP, LINC00210, TINAG, C6orf15, PSORS1C2, CDSN, HCG27, PSORS1C1, POU5F1, TCF19, PSORS1C3, CCHCR1, HNRNPKP3, MIR4640, DDR1, SFTA2, VARS2,
GTF2H4, API5, MIR129-2, HCG17, HCG18, HCG22, TTC17, RPS16P5, LINC01012, MDC1, SYT13, TUBB, MLIP-IT1, NRM, PPP1R18, MIR670, HLA-A, EXOG, TRIM39-RPP21, TRIM39, RPP21, OR4F5, CHST1, SCN5A, LOC401127,
SMIM14, LOC100507384, UGDH-AS1, UGDH, ELOVL5, MIR5685, LIAS, RPL9, KLHL31, HERC2P9, LRRC1, SNORD67, IER3, FLOT1, LINC02716, FBXO9, CILK1, GSTA3, GSTA4, HLA-E, LRP4, LRP4-AS1, SEC14L1P1, ALKBH3-AS1, WDR19,
KLB, RFC1, ALKBH3, LOC221122, TP53I11, MIR4697, IGSF9B, PRDM11, GSTA7P, DHX16, C6orf136, ABCF1, ATAT1, MIR877, PPP1R10, GNL1, MRPS18B, PRR3, TSPAN18, MIR5582, UBE2K, GCLC, FREY1, MAPK8IP1, CRY2,
CREB3L1, PEX16, LARGE2, PHF21A, SLC35C1, GSTA1, GSTA5, ALX4, GCM1, C11orf96, ACCSL, CD82, TMEM14A, TRAM2, LOC730101, PAQR8, EFHC1, MIR4688, MDK, DGKZ, CHRM4, MIR3160-1, MIR3160-2, PACSIN3, ARFGAP2,
MTCH2, SLC39A13, CELF1, PSMC3, RAPSN, SPATA19, MIR5009, HSD17B12, B3GAT1, B3GAT1-DT, ACCS, EXT2, FSHB, THYN1, ACAD8, LOC100128239, JAM3, NCAPD3, MCM3, IL17A, IL17F, MIR206, MIR133B, HARBI1, MYBPC3,
SPI1, ODF4, KBTBD4, FAM180B, PTPMT1, C1QTNF4, NDUFS3, EIF3M, FAM138A, WT1-AS, CKAP5, NR1H3, DDB2, ACP2, MADD, LOC100507205, VPS26B, ARL14EP, ATG13, AMBRA1, CSTPP1, AGBL2, ZNF408, F2, CCDC73,
PRRG4, FNBP4, WT1, RCN1, GLB1L3, KCNA4, ARHGAP1, IMMP1L, APOBEC3B, DNAJC24, NUP160, SPATA17, PAX6, PKHD1, MPPED2, DCDC1, PAX6-AS1, QSER1, MIR1537, SLC35F3, ELP4, GGPS1, B3GALNT2, TBCE, DEPDC7,
ERO1B, GPR137B, NID1, LGALS8-AS1, GNG4, LMO2, LYST, HEATR1, CSTF3-DT, LINC00294, TCP11L1, MTR, ACTN2, COA6, EDARADD, LGALS8, MIR4753, APOBEC3A_B, C11orf91, CD59, CSTF3, TARBP1

Low copy number (407):
ALS2, CEACAM3, FGF13, CCDC178, PLCL1, MIR504, FGF13-AS1, IFNGR1, NOSTRIN, PDE4B, MALT1, LTBP2, UBE2Q2P2, ZNF281, ASCL5, NF2, CYB5R1, RABIF, ADIPOR1, TMEM183A, KLHL12, MGAT4EP, PCAT6, ADORA1, LAX1,
BTG2, CHIT1, SNORA77, BTG2-DT, LINC00260, CHI3L1, ZC3H11A, ZBED6, PRELP, OPTC, FMOD, CFHR2, SNRPE, PTPN7, GPR37L1, ARL8A, KDM5B, DDX59, LINC00628, UBE2T, PTPRVP, LGR6, CCNQP1, ASPM, ZBTB41,
TMEM9, INAVA, GPR25, KIF21B, CACNA1S, IGFN1, PKP1, LAD1, LOC148709, MYOG, ATP2B4, LHX9, C1orf53, MIR181B1, MIR181A1, MDM4, SOX13, LINC00303, ETNK2, KISS1, GOLT1A, REN, NCKAP5, PHLDA3, PIK3C2B,
KIF14, CAMSAP2, TMEM81, RBBP5, TMCC2, MIR5191, RPS10P7, LINC00862, F13B, TNNT2, TNNI1, SLC45A3, NUCKS1, LEMD1-AS1, ELK4, SLC60A1, CDK18, LOC284578, NUAK2, LOC284581, RAB29, SLC41A1, PTPRC, ATP6V1G3, DSTYK,
PPP1R12B, CNTN2, RGS18, SHISA4, MIR135B, RNPEP, ELF3, MYBPH, NR5A2, KLHDC8A, SLC26A9, PM20D1, LRRN2, WWC3, TIMM17A, PPFIA4, MIR1231, IPO9, LEMD1, CRB1, CFHR5, RUMY1, AVPR1B, NEK7, RGS21,
LMOD1, MIR4735, NAV1, FCAMR, IL24, FCMR, PIGR, SRGAP2, DENND1B, METRNL, RGS13, RGS1, CFH, PFKFB2, YOD1, DYRK3, RASSF5, C4BPB, C4BPA, CD55, IL10, IKBKE, BRINP3, RGS2, C1orf116,
PPP1R15B, IL20, FBXO28, DEGS1, MATN3, RHEX, MIR181A1HG, RDH14, GLRX2, KCNT2, LINC00954, TTC32, MIR205, MIR205HG, NFASC, CFLAR, MIR1278, TRAF3IP3, C1orf74, G0S2, HSD11B1, IRF6, CR2, MAPKAPK2, IL19,
CNIH4, MIR4742, WDR26, CAPN8, UPK3BL1, POLR2J2, LAPTM4A, LBR, GEN1, RAD51AP2, RHOB, CCDC185, MSGN1, NT5C1B-RDH14, NT5C1B, RO60, CSRP1, MIR320B2, SYT2, ACOT11, CASP10, RASA4, CD34, OSR1, MIR4757,
MIR4260, SMC6, GDF7, APOB, LINC00467, SERTAD4-AS1, SERTAD4, STUM, ACBD3, LIN9, MIXL1, PYCR2, LEFTY1, LEFTY2, SDE2, UCHL5, SPDYE2B, SPDYE2, NVL, NEK2, RNF187, ABCB10, DUSP5P1, ACTA1, NUP133,
SRP9, TP53BP2, MIR29B2, LOC148696, MIR29C, UTP25, CAPN2, VSNL1, LDAH, RD3, TRAF5, LOC100130093, ZNF847P, JMJD4, MIR5008, WNT9A, SNAP47, ITPKB, PRSS38, GUK1, IBA57, GJC2, PSEN2, MIR3620, MRPL55,
WNT3A, C1orf35, ARF1, H3-3A, ZFP14, SLC30A1, TAF5L, TRIM17, RAB4A, SPHAR, H2BC26, MIR4666A, H2AC25, H3-4, CCSAP, TMEM237, CASP8, LOC440704, RCOR3, CAMK1G, URB2, LOC645949, PUM2, MYCNOS, MYCN,
STRADB, NFKBIE, SLC35B2, HSP90AB1, TMEM151B, MIR4647, SLC29A1, TRAK2, INTS7, CARF, WDR12, CYRIA, PLXNA2, CNIH3, CYTOR, SNORD11B, SNORD70, SNORD11, PARP1, SNRPD2P2, COQ8A, EXOC8, LOC149373, GNPAT, SPRTN,
NOP58, SPATS1, MIR4642, CRYGB, CRYGD, CRYGC, FZD7, CDK15, DRC5, MRPL14, LPGAT1, TMEM63B, CAPN11, PGBD5, CATSPERT, CXCR2, FAM117B, PLEKHM3, CD46, ICA1L, ENAH, SYT14, KCNS3, IDH1, IDH1-AS1,
DISC2, PLEKHA6, WDR35, FSAF1, HNRNPU, TRIM67, TRIM11, CDC5L, CRYGA, AARS2, CAPN9, C1orf198, FLACC1, MPP4, CD28, CXCR2P1, RUFY4, CRISP2, CRISP3, PGK2, TSNAX, LINC00582, DNAH14, CCNYL1, FZD5,
MIR4775, METTL21A, GLYATL3, RHAG, C6orf141, CTSE, RPE, GUCA1B, MRPS10, TLR5, TTC13, ARV1, MIR1182, FAM89A, AGT, ZBTB18, LOC200726, ADAM23, LINC03040, COX20, SUMO1, CTLA4, ADSS2, CRISP1, CENPQ,
MMUT, EPHX1, CR1L, SUSD4, DDX1, PGC, PRICKLE4, FRS3, TOMM6, MYL1, MIR4641, TFEB, GUCA1A, GFRAL, SNORA41, EEF1B2, SNORD51, ZNF678, MIR3130-2, MIR3130-1, DEFB133, DEFB114, DEFB112, DEFB113, DEFB110,
LOC100507443, C2orf80, COG2, ICOS, ENPP4, ENPP5, CYP20A1
